Set: NCAPG
Species: Homo sapiens
Database: Harmonizome dataset NURSA Protein-Protein Interactions
Description: non-SMC condensin I complex, subunit G. This gene encodes a subunit of the condensin complex, which is responsible for the condensation and stabilization of chromosomes during mitosis and meiosis. Phosphorylation of the encoded protein activates the condensin complex. There are pseudogenes for this gene on chromosomes 8 and 15. Alternative splicing results in multiple transcript variants. [provided by RefSeq, Aug 2012] (NCBI Entrez Gene Database, 64151)
Link: http://www.ncbi.nlm.nih.gov/gene/64151
Set type: interacting protein
Association: protein-protein associations by co-occurrence of proteins in complexes recovered using IP-MS
Measurement: protein complex by immuno-precipitation followed by mass spectrometry

Genes (3):
NCAPD2 DDX56 MAP2K7
